Organism: Homo sapiens
Source: Harmonizome dataset Reactome Pathways 2014
Set type: pathway

Genes (10):
MAT2A, MAT1A, COMT, MTR, NNMT, MTRR, TPMT, MAT2B, AHCY, CYP1A2

Gene set: Methylation
The process in which a methyl group is covalently attached to a molecule. (Gene Ontology, GO_0032259)
Link: http://www.reactome.org/PathwayBrowser/#/R-HSA-156581
